MED12L (Homo sapiens): relations recorded in MSigDB transcription factor motif sets

MED12L has its expression controlled by ATF2; ATP12A; CEBPA; CEBPB; HNF1A; LEF1; LHX3; NFIL3; TCF3; VSX1.